Disease: bacterial vaginosis
Species: Xenopus tropicalis
Database: Alliance of Genome Resources disease annotations
Description: A vaginitis that is characterized by a grayish vaginal discharge usually of foul odor and the presence of Gardnerella vaginalis.
Identifier: DOID:3385
Synonyms: Bacterial Vaginitides; Bacterial Vaginitis; Bacterial Vaginoses; Nonspecific Vaginitis
Parent terms: is a bacterial infectious disease; is a vaginitis
Evidence codes: IEA electronic annotation

Associated genes (1):
- mbl2 (mannose binding lectin 2): implicated via orthology, IEA based on MBL2 (Hsa)
